GO term: keratin filament binding
Species: Canis lupus familiaris
Database: Gene Ontology annotations
Description: Binding to a keratin filament, an intermediate filament composed of acidic and basic keratins (types I and II), typically expressed in epithelial cells.
Identifier: GO:1990254
Parent terms: is a intermediate filament binding
Aspect: molecular function
Evidence codes: IEA electronic annotation

Genes annotated directly (1):
- SACK1H (scaffolding CK1 anchoring protein H): enables, IEA
